protein domain specific binding
Homo sapiens, miEAA, miRPathDB GO Molecular function mature

microRNAs (101):
- hsa-let-7a-2-3p
- hsa-let-7b-5p
- hsa-let-7g-3p
- hsa-miR-1-3p
- hsa-miR-101-3p
- hsa-miR-103a-3p
- hsa-miR-106b-3p
- hsa-miR-1233-5p
- hsa-miR-124-3p
- hsa-miR-1252-3p
- hsa-miR-1255a
- hsa-miR-1255b-5p
- hsa-miR-125a-5p
- hsa-miR-126-3p
- hsa-miR-1276
- hsa-miR-1278
- hsa-miR-1296-5p
- hsa-miR-130b-3p
- hsa-miR-133b
- hsa-miR-135a-5p
- hsa-miR-141-3p
- hsa-miR-145-5p
- hsa-miR-1469
- hsa-miR-146a-5p
- hsa-miR-148a-3p
- hsa-miR-149-5p
- hsa-miR-155-3p
- hsa-miR-155-5p
- hsa-miR-15a-5p
- hsa-miR-15b-5p
- hsa-miR-16-5p
- hsa-miR-17-5p
- hsa-miR-181a-5p
- hsa-miR-181b-5p
- hsa-miR-18a-5p
- hsa-miR-1909-3p
- hsa-miR-190a-3p
- hsa-miR-193b-3p
- hsa-miR-195-5p
- hsa-miR-196b-5p
- hsa-miR-198
- hsa-miR-199a-5p
- hsa-miR-200a-3p
- hsa-miR-200b-3p
- hsa-miR-200c-3p
- hsa-miR-203a-3p
- hsa-miR-205-5p
- hsa-miR-206
- hsa-miR-20a-5p
- hsa-miR-21-5p
- hsa-miR-214-3p
- hsa-miR-218-5p
- hsa-miR-22-3p
- hsa-miR-221-3p
- hsa-miR-222-3p
- hsa-miR-23b-3p
- hsa-miR-27a-3p
- hsa-miR-29a-3p
- hsa-miR-29b-3p
- hsa-miR-29c-3p
- hsa-miR-30a-5p
- hsa-miR-30c-5p
- hsa-miR-31-5p
- hsa-miR-323a-3p
- hsa-miR-324-3p
- hsa-miR-324-5p
- hsa-miR-329-3p
- hsa-miR-33a-5p
- hsa-miR-34a-5p
- hsa-miR-362-3p
- hsa-miR-3692-3p
- hsa-miR-374a-5p
- hsa-miR-378a-3p
- hsa-miR-423-5p
- hsa-miR-424-5p
- hsa-miR-4278
- hsa-miR-429
- hsa-miR-4446-3p
- hsa-miR-4712-3p
- hsa-miR-484
- hsa-miR-486-5p
- hsa-miR-490-5p
- hsa-miR-491-5p
- hsa-miR-493-3p
- hsa-miR-497-5p
- hsa-miR-543
- hsa-miR-582-5p
- hsa-miR-583
- hsa-miR-6083
- hsa-miR-615-3p
- hsa-miR-655-3p
- hsa-miR-656-3p
- hsa-miR-6722-3p
- hsa-miR-6732-5p
- hsa-miR-6758-3p
- hsa-miR-6778-5p
- hsa-miR-6838-5p
- hsa-miR-708-5p
- hsa-miR-744-5p
- hsa-miR-877-3p
- hsa-miR-92a-3p
